negative regulation of peptidase activity (GO:0010466)
Mus musculus, miEAA, GO Annotations indirect mature

microRNAs (16):
- mmu-miR-3105-5p
- mmu-miR-7234-5p
- mmu-miR-669c-3p
- mmu-miR-181a-5p
- mmu-miR-362-5p
- mmu-miR-329-5p
- mmu-miR-466f-3p
- mmu-miR-574-5p
- mmu-miR-684
- mmu-let-7b-5p
- mmu-miR-7214-5p
- mmu-miR-7013-3p
- mmu-miR-340-5p
- mmu-miR-467f
- mmu-miR-466q
- mmu-miR-3572-3p
